GO term: adipokinetic hormone binding
Species: Mus musculus
Database: Gene Ontology annotations
Description: Binding to an adipokinetic hormone. Adipokinetic hormones (AKHs) are peptide hormones that are involved in the mobilization of sugar and lipids from the insect fat body during energy-requiring activities such as flight and locomotion. They also contribute to hemolymph sugar homeostasis.
Identifier: GO:0097004
Synonyms: AKH binding
Parent terms: is a peptide hormone binding
Aspect: molecular function
Evidence codes: IEA electronic annotation; ISO sequence orthology; ISS sequence or structural similarity

Genes annotated directly (2):
- Cmklr1 (chemerin chemokine-like receptor 1): enables, ISS; IEA; ISO
- Cmklr2 (chemerin chemokine-like receptor 2): enables, ISS; IEA; ISO
